Organism: Homo sapiens
Source: Harmonizome dataset DisGeNET Gene-Disease Associations
Set type: disease
Association: gene-disease associations curated from genetic association studies
Measurement: genetic association by data aggregation from genome-wide association and other genetic association studies

Genes (10):
COL3A1, CYCS, DYM, ELN, IL6, PLG, SERPINA1, SMAD2, SMAD3, STAT3

Set: Arterial Aneurysm
Link: https://www.disgenet.org/browser/0/1/0/C0340613
